# regulation of hematopoietic progenitor cell differentiation

Organism: Mus musculus
Source: Gene Ontology annotations
Aspect: biological process
Evidence codes: IDA direct assay; IMP mutant phenotype; ISO sequence orthology

Any process that modulates the frequency, rate or extent of hematopoietic progenitor cell differentiation.

Genes annotated directly (4):
- Kdr (kinase insert domain protein receptor): acts upstream of or within, IMP PMID:18772315
- Pdcd2 (programmed cell death 2): involved in, ISO
- Vegfa (vascular endothelial growth factor A): acts upstream of or within, IDA PMID:18772315
- Eif2ak2 (eukaryotic translation initiation factor 2-alpha kinase 2): involved in, IMP PMID:23403623

Further genes annotated to more specific terms (33):
Ankle1, Ap2a2, Cdk6, Dhx36, Dpf2, Flcn, Flt1, Fnip1, Foxc1, Hes1, Hes5, Hspa9, Kat5, Mettl14, Mettl3, Mixl1, Myb, N4bp2l2, Nfe2l2, Notch1, Nudt21, Pcid2, Prkdc, Pus7, Setd1a,
Sos1, Sos2, Spi1, Tcf15, Tmsb4x, Ythdf2, Zbtb1, Znhit1

Identifier: GO:1901532
Synonyms: regulation of haematopoietic progenitor cell differentiation; regulation of haemopoietic progenitor cell differentiation; regulation of hemopoietic progenitor cell differentiation
Parent terms: is a regulation of cell differentiation
Regulates: regulates hematopoietic progenitor cell differentiation
Child terms with annotated genes: negative regulation of hematopoietic progenitor cell differentiation (13); positive regulation of hematopoietic progenitor cell differentiation (6); regulation of hematopoietic stem cell differentiation (15); regulation of myeloid progenitor cell differentiation (3); regulation of lymphoid progenitor cell differentiation (12)
